USP1 (Homo sapiens): relations recorded in curated interaction databases

USP1 interacts with AKT1 (BioGRID) [PMID 27097374]; ALDH16A1 (IntAct/BioGRID) [PMID 19615732]; ANAPC1 (BioGRID) [PMID 21768287]; ANP32B (BioGRID) [PMID 36352191]; ANP32E (BioGRID) [PMID 36352191]; ANXA2P2 (IntAct) [PMID 19615732]; AP3D1 (BioGRID) [PMID 36352191]; ATAD5 (BioGRID) [PMID 20147293, 21555454]; ATP5PO (BioGRID) [PMID 19615732]; BAG6 (IntAct/BioGRID) [PMID 26496610]; BCAR1 (BioGRID) [PMID 33001583]; BCAT2 (BioGRID) [PMID 35663242]; BCR (BioGRID) [PMID 32602291]; CALML3 (IntAct/BioGRID) [PMID 19615732]; CALML5 (IntAct/BioGRID) [PMID 19615732]; CAPNS1 (BioGRID) [PMID 23589330]; CCNF (BioGRID) [PMID 33729478]; CERK (IntAct/BioGRID) [PMID 26496610]; CHIC1 (BioGRID) [PMID 33961781]; CIRBP (BioGRID) [PMID 24981860]; CSE1L (BioGRID) [PMID 22939629]; CTBP2 (BioGRID) [PMID 30585266]; CUL1 (BioGRID) [PMID 34237211]; CUL4A (BioGRID) [PMID 30945288]; CYLD (BioGRID) [PMID 31067453].
USP1 interacts with DSC1 (IntAct/BioGRID) [PMID 19615732]; DSG1 (IntAct/BioGRID) [PMID 19615732]; DTX3 (BioGRID) [PMID 23105109]; E2F1 (BIND) [PMID 12808131]; ESR1 (BioGRID) [PMID 33123289]; EZH2 (BioGRID) [PMID 30425057]; EZR (IntAct/BioGRID) [PMID 23414517]; FANCD2 (BIND/BioGRID/HPRD) [PMID 15694335, 18082604, 27986371, 30456385, 31253762, 32510829 and 2 more]; FANCI (BioGRID) [PMID 27986371, 30456385, 32510829, 36385258]; FLG (IntAct/BioGRID) [PMID 19615732]; FZR1 (BioGRID) [PMID 21768287, 23589330]; GOLM2 (BioGRID) [PMID 36352191]; HIBADH (BioGRID) [PMID 35271311]; HNF4A (BIND) [PMID 14988562]; HNRNPH3 (BioGRID) [PMID 36352191]; HSPA9 (BioGRID) [PMID 34079090]; HSPB1 (IntAct/BioGRID) [PMID 19615732]; ID2 (BioGRID) [PMID 21925315]; JUP (IntAct/BioGRID) [PMID 19615732]; KATNA1 (IntAct/BioGRID) [PMID 26496610]; KIT (BioGRID) [PMID 35045360]; KLHDC2 (BioGRID) [PMID 30526872]; KPNA1 (IntAct/BioGRID) [PMID 19615732, 21466675, 26496610, 33961781, 35271311]; KPNA2 (BioGRID) [PMID 33961781]; KPNA3 (BioGRID) [PMID 21466675].
USP1 interacts with KPNA5 (BioGRID) [PMID 21466675]; KPNA7 (BioGRID) [PMID 21466675]; KPNB1 (BioGRID) [PMID 21466675, 35271311]; KRT17 (IntAct/BioGRID) [PMID 19615732]; KRT4 (IntAct/BioGRID) [PMID 19615732]; LGALS7 (IntAct/BioGRID) [PMID 19615732]; LGALS7B (IntAct/BioGRID) [PMID 19615732]; LRRC15 (IntAct/BioGRID) [PMID 28514442, 33961781]; LYZ (IntAct/BioGRID) [PMID 19615732]; MAX (BIND/BioGRID) [PMID 12808131, 36352191]; MGARP (BioGRID) [PMID 33961781]; MYC (BIND/BioGRID) [PMID 12808131, 32140074, 36352191]; MYH9 (IntAct/BioGRID) [PMID 19615732]; NFAT5 (BioGRID) [PMID 31376680]; NMRAL1 (BioGRID) [PMID 31796584]; OPALIN (BioGRID) [PMID 33961781]; OS9 (BioGRID) [PMID 36352191]; PCNA (BioGRID) [PMID 16531995, 21768287, 22987070, 22989887, 30456385, 31796584 and 2 more]; PHF7 (BioGRID) [PMID 23105109]; PHLPP1 (IntAct/BioGRID) [PMID 19615732, 22426999, 24145035, 27463890, 27880917, 28514442 and 2 more]; PHLPP2 (IntAct/BioGRID) [PMID 19615732, 27463890, 27880917]; PKP1 (IntAct/BioGRID) [PMID 19615732]; PTGES2 (BioGRID) [PMID 33961781]; RAD51AP1 (IntAct/BioGRID) [PMID 26186194, 27463890, 28514442, 33961781]; RIPK1 (BioGRID) [PMID 29138248].
USP1 interacts with RPS16 (BioGRID) [PMID 34154657]; RPS18 (BioGRID) [PMID 34154657]; RPS27A (HPRD) [PMID 15694335]; RPS4X (BioGRID) [PMID 34154657]; RSRP1 (IntAct/BioGRID) [PMID 26496610]; SGO1 (BioGRID) [PMID 33961781]; SGTB (IntAct/BioGRID) [PMID 26496610]; SHPRH (BioGRID) [PMID 31376680]; SIX1 (BioGRID) [PMID 34079090]; SNAI1 (BioGRID) [PMID 31086816]; SOCS6 (BioGRID) [PMID 26186194, 33961781]; SORT1 (IntAct/BioGRID) [PMID 26496610]; SPANXN2 (BioGRID) [PMID 33961781]; SPANXN5 (BioGRID) [PMID 33961781]; STAT2 (IntAct/BioGRID) [PMID 28514442, 33961781]; SUPT5H (BioGRID) [PMID 36352191]; SUPT6H (BioGRID) [PMID 36352191]; SYNCRIP (IntAct/BioGRID) [PMID 26496610]; TAF1 (BIND) [PMID 12808131]; TAFAZZIN (BioGRID) [PMID 33114077, 35637948]; TAGLN2 (IntAct/BioGRID) [PMID 19615732]; TBK1 (BioGRID) [PMID 29138248]; TMEM192 (BioGRID) [PMID 36352191]; TOR1AIP1 (IntAct/BioGRID) [PMID 26496610]; TRAF3 (BioGRID) [PMID 29138248].
USP1 interacts with TRAF6 (BioGRID) [PMID 23105109]; TRIM46 (BioGRID) [PMID 23105109]; UBA52 (HPRD) [PMID 15694335]; UBB (BIND/HPRD) [PMID 15694335]; UBC (BioGRID/HPRD) [PMID 15694335, 19075014, 22195557, 30456385, 30576655]; UBE2A (BioGRID) [PMID 22939629]; UBE2K (BioGRID) [PMID 28270494]; UBE3B (BioGRID) [PMID 35271311]; UFL1 (IntAct) [PMID 37595036]; ULK1 (BioGRID) [PMID 30335599]; UNC45A (BioGRID) [PMID 22939629]; USP12 (BioGRID) [PMID 24981860]; USP4 (IntAct/BioGRID) [PMID 19615732]; USP43 (IntAct/BioGRID) [PMID 26496610]; USP46 (BioGRID) [PMID 24981860]; VPS26A (BioGRID) [PMID 22939629]; VPS36 (BioGRID) [PMID 22939629]; VRK1 (BioGRID) [PMID 36352191]; WDR20 (BioGRID) [PMID 24981860]; WDR48 (IntAct/DIP/BioGRID) [PMID 18082604, 19075014, 19615732, 20147293, 22701671, 23116119 and 19 more]; WDR5 (BioGRID) [PMID 22939629]; WEE2-AS1 (BioGRID) [PMID 36123327]; WRN (BioGRID) [PMID 36352191]; ZCCHC10 (BioGRID) [PMID 33961781]; ZNF428 (BioGRID) [PMID 36352191].
USP1 is in a complex with AKT1 (CORUM) [PMID 27097374]; FANCD2 (CORUM) [PMID 27097374]; FANCI (CORUM) [PMID 27097374]; PHLPP1 (CORUM) [PMID 27097374]; PHLPP2 (CORUM) [PMID 27097374]; WDR48 (CORUM) [PMID 18082604, 19075014, 27097374].